# negative regulation of ATF6-mediated unfolded protein response

Organism: Bos taurus
Source: Gene Ontology annotations
Aspect: biological process
Evidence codes: IEA electronic annotation

Any process that stops, prevents or reduces the frequency, rate or extent of the ATF6-mediated unfolded protein response.

Genes annotated directly (2):
- WFS1 (wolframin ER transmembrane glycoprotein): involved in, IEA
- ATF6B (activating transcription factor 6 beta): involved in, IEA

Identifier: GO:1903892
Synonyms: down regulation of activating transcription factor 6 signaling in unfolded protein response; down regulation of ATF6 branch of UPR; down regulation of ATF6-mediated unfolded protein response; down regulation of endoplasmic reticulum unfolded protein response; ATF6 signaling; down regulation of UPR signaling by ATF6 stress sensor; down-regulation of activating transcription factor 6 signaling in unfolded protein response
Parent terms: is a negative regulation of endoplasmic reticulum unfolded protein response; is a regulation of ATF6-mediated unfolded protein response
Regulates: negatively regulates ATF6-mediated unfolded protein response
